Phenotype: increased mammary fat pad weight
Species: Rattus norvegicus
Database: Rat Genome Database, Mammalian Phenotype annotations
Description: greater than average weight of the encapsulated adipose tissue associated with the mammary gland
Identifier: MP:0009296
Synonyms: increased mammary fat depot weight
Parent terms: is a abnormal mammary fat pad morphology

Genes whose perturbation gives this phenotype (1):
- Cdkn1b (cyclin-dependent kinase inhibitor 1B): PMID:30893315
